Organism: Homo sapiens
Source: Harmonizome dataset GO Biological Process Annotations
Set type: biological process
Association: gene-biological process associations from curated gene annotations
Measurement: association by literature curation

Genes (9):
- IRF4 (interferon regulatory factor 4)
- BCL2 (BCL2 apoptosis regulator)
- BATF (basic leucine zipper ATF-like transcription factor)
- IL4 (interleukin 4)
- IL6 (interleukin 6)
- FOXP3 (forkhead box P3)
- SHH (sonic hedgehog signaling molecule)
- ZFPM1 (zinc finger protein, FOG family member 1)
- STAT6 (signal transducer and activator of transcription 6)

Gene list: cd4-positive or cd8-positive, alpha-beta t cell lineage commitment
The process in which an immature T cell commits to CD4-positive T cell lineage or the CD8-positive lineage of alpha-beta T cells. (Gene Ontology, GO_0043369)
Link: http://amigo.geneontology.org/amigo/term/GO:0043369
